Organism: Canis lupus familiaris
Source: Gene Ontology annotations
Aspect: biological process
Evidence codes: IBA biological aspect of ancestor; IEA electronic annotation

Genes annotated directly (1):
- KLK4 (kallikrein related peptidase 4): involved in, IBA; IEA

Genes annotated directly: involved in, IEA (9):
- ADAMTS5 (ADAM metallopeptidase with thrombospondin type 1 motif 5)
- EXOC8 (exocyst complex component 8)
- KIF9 (kinesin family member 9)
- LAMC1 (laminin subunit gamma 1)
- MMP13 (matrix metallopeptidase 13)
- MMP2 (matrix metallopeptidase 2)
- MMP9 (matrix metallopeptidase 9)
- NOXO1 (NADPH oxidase organizer 1)
- SH3PXD2B (SH3 and PX domains 2B)

Further genes annotated to more specific terms (2):
- CTSG (cathepsin G)
- CTSS (cathepsin S)

GO term: extracellular matrix disassembly
A process that results in the breakdown of the extracellular matrix.
Identifier: GO:0022617
Parent terms: is a cellular component disassembly; is a extracellular matrix organization
Child terms with annotated genes: basement membrane disassembly (1); biofilm matrix disassembly (1)
